negative regulation of antimicrobial peptide production
Drosophila melanogaster, Gene Ontology annotations

Any process that stops, prevents, or reduces the frequency, rate, or extent of antimicrobial peptide production.

Identifier: GO:0002785
Synonyms: down regulation of antimicrobial peptide production; down-regulation of antimicrobial peptide production; downregulation of antimicrobial peptide production
Parent terms: is a negative regulation of production of molecular mediator of immune response; is a regulation of antimicrobial peptide production; is a negative regulation of antimicrobial humoral response
Regulates: negatively regulates antimicrobial peptide production
Child terms with annotated genes: negative regulation of antibacterial peptide production (9); negative regulation of antifungal peptide production (2); negative regulation of antimicrobial peptide biosynthetic process (9)
Aspect: biological process
Evidence codes: IMP mutant phenotype

Genes annotated directly (8):
- Usp2 (Ubiquitin specific protease 2): involved in, IMP PMID:25027767
- asRNA:CR11538 (antisense RNA:CR11538): involved in, IMP PMID:34576280
- Cul1 (Cullin 1): involved in, IMP PMID:12401167
- scny (scrawny): involved in, IMP PMID:25027767
- Spn42Dd (Serpin 42Dd): involved in, IMP PMID:21576362
- puf (puffyeye): involved in, IMP PMID:25027767
- slmb (supernumerary limbs): involved in, IMP PMID:12401167
- SkpA (SKP1-related A): involved in, IMP PMID:12401167

Further genes annotated to more specific terms (11):
- mir-981 (mir-981 stem loop)
- mir-9a (mir-9a stem loop)
- PGRP-SC1b (Peptidoglycan recognition protein SC1b)
- cact (cactus)
- PGRP-SC1a (Peptidoglycan recognition protein SC1a)
- mir-964 (mir-964 stem loop)
- casp (caspar)
- nub (nubbin)
- PGRP-SC2 (Peptidoglycan recognition protein SC2)
- PGRP-LB (Peptidoglycan recognition protein LB)
- dnr1 (defense repressor 1)
